Organism: Mus musculus
Source: miEAA, miRPathDB GO Biological process mature

microRNAs (1):
mmu-miR-16-5p

microRNA set: motile cilium assembly
